microRNA set: CEACAM8
Species: Homo sapiens
Database: miEAA, miRTarBase mature

microRNAs (2):
- hsa-miR-122-5p
- hsa-miR-335-5p
